Set: PMC2647163__F3
Species: Homo sapiens
Database: Harmonizome dataset PFOCR Pathway Figure Associations 2023
Description: Advances on the Understanding of the Origins of Synaptic Pathology in AD. (Pathway Figure Optical Character Recognition, )
Study: PMC2647163
Link: https://pfocr.wikipathways.org/figures/PMC2647163__F3.html
Set type: pathway

Genes (8):
- BDNF (brain derived neurotrophic factor)
- GSK3B (glycogen synthase kinase 3 beta)
- CDK5 (cyclin dependent kinase 5)
- APP (amyloid beta precursor protein)
- INSR (insulin receptor)
- RAC1 (Rac family small GTPase 1)
- ARC (activity regulated cytoskeleton associated protein)
- FYN (FYN proto-oncogene, Src family tyrosine kinase)
